Gene list: GOBP_ESTABLISHMENT_OF_BLOOD_BRAIN_BARRIER
Species: Mus musculus
Database: MSigDB 2026.2.Mm, GO biological process
Description: establishment of blood-brain barrier
Exact source: GO:0060856

Members (21):
- Abcb1b (ATP-binding cassette, sub-family B member 1B)
- Adgra2 (adhesion G protein-coupled receptor A2)
- Adgrg6 (adhesion G protein-coupled receptor G6)
- Bpgm (2,3-bisphosphoglycerate mutase)
- Cldn3 (claudin 3)
- Ctnnb1 (catenin beta 1)
- Dmd (dystrophin, muscular dystrophy)
- Foxp3 (forkhead box P3)
- Fzd4 (frizzled class receptor 4)
- Lrp5 (low density lipoprotein receptor-related protein 5)
- Lrp6 (low density lipoprotein receptor-related protein 6)
- Lsr (lipolysis stimulated lipoprotein receptor)
- Mfsd2a (MFSD2 lysolipid transporter A, lysophospholipid)
- Mxra8 (matrix-remodelling associated 8)
- Ndp (Norrie disease (pseudoglioma) (human))
- Reck (reversion-inducing-cysteine-rich protein with kazal motifs)
- Tnfrsf1a (tumor necrosis factor receptor superfamily, member 1a)
- Trpv1 (transient receptor potential cation channel, subfamily V, member 1)
- Ttpa (tocopherol (alpha) transfer protein)
- Vps4b (vacuolar protein sorting 4B)
- Wnt7a (WNT family member 7A)
